U6atac snRNP
Rattus norvegicus, Gene Ontology annotations

A ribonucleoprotein complex that contains small nuclear RNA U6atac, the Lsm2-8 heptameric ring complex, as well as several proteins that are unique to the U6atac snRNP, most of which remain associated with the U6atac snRNA both while the U6atac snRNP is free or assembled into the U4atac/U6atac snRNP or into a series of spliceosomal complexes.

Identifier: GO:0005691
Synonyms: snRNP U6atac
Parent terms: is a spliceosomal snRNP complex
Aspect: cellular component
Evidence codes: IEA electronic annotation; ISO sequence orthology

Genes annotated directly (1):
- Sart3 (spliceosome associated factor 3, U4/U6 recycling protein): colocalizes with, IEA | part of, ISO

Genes annotated directly: part of, IEA (17):
- LOC120097629 (U6atac minor spliceosomal RNA)
- LOC120094020 (U6atac minor spliceosomal RNA)
- LOC120103354 (U6atac minor spliceosomal RNA)
- LOC120102096 (U6atac minor spliceosomal RNA)
- LOC120099527 (U6atac minor spliceosomal RNA)
- LOC120101369 (U6atac minor spliceosomal RNA)
- LOC120097275 (U6atac minor spliceosomal RNA)
- LOC120096835 (U6atac minor spliceosomal RNA)
- LOC120102097 (U6atac minor spliceosomal RNA)
- LOC120101367 (U6atac minor spliceosomal RNA)
- Rnu6atac (RNA, U6atac small nuclear)
- LOC120094945 (U6atac minor spliceosomal RNA)
- LOC120094525 (U6atac minor spliceosomal RNA)
- LOC120095465 (U6atac minor spliceosomal RNA)
- LOC120099526 (U6atac minor spliceosomal RNA)
- LOC120097274 (U6atac minor spliceosomal RNA)
- LOC120098406 (U6atac minor spliceosomal RNA)
